Relations of Homo sapiens ISCA2 in MSigDB transcription factor motif sets, through Pathway Commons

ISCA2 has its expression controlled by ITGAL; LEF1; SP1.